Organism: Caenorhabditis elegans
Source: Gene Ontology annotations
Aspect: molecular function
Evidence codes: IBA biological aspect of ancestor; IEA electronic annotation

Genes annotated directly (1):
- inos-1: enables, IEA; IBA

GO term: inositol-3-phosphate synthase activity
Catalysis of the reaction: D-glucose 6-phosphate = 1D-myo-inositol 3-phosphate. This reaction requires NAD, which dehydrogenates the CHOH group to CO at C-5 of the glucose 6-phosphate, making C-6 into an active methylene, able to condense with the aldehyde at C-1. Finally, the enzyme-bound NADH reconverts C-5 into the CHOH form.
Identifier: GO:0004512
Parent terms: is a intramolecular lyase activity
